Phenotype: altered substrate specificity
Species: Schizosaccharomyces pombe
Database: PomBase single-locus phenotype annotations
Description: A molecular function phenotype in which the substrate specificity of a catalytic activity differs from wild type.
Identifier: FYPO:0003347
Synonyms: abnormal catalytic activity, altered substrate specificity
Parent terms: is a abnormal catalytic activity
Child terms with annotated genes: altered histone H3 acetyltransferase substrate specificity (1); altered histone H3-K9 methyltransferase substrate specificity (1)

Genes whose perturbation gives this phenotype (1):
- pvg1 (Golgi pyruvyl transferase Pvg1): pvg1-H168C (amino_acid_mutation, Not assayed or wild type, Enzyme assay data) PMID:27194449; pvg1-H168A (amino_acid_mutation, Not assayed or wild type, Enzyme assay data) PMID:27194449

Further genes annotated to more specific terms (2):
clr4, sgf29
